TNFRSF8
Homo sapiens, Enrichr library BioPlex 2017

Set type: proteins that physically interact with the named protein or belong to its complex
Resource: http://bioplex.hms.harvard.edu/

Genes (20):
ATP6V1D BLOC1S1 CCDC112 CDC6 CEP57 DAPK3 DPY19L1 EXOC1 FHL2 GOLPH3 GOLPH3L KIF3A NAA20 NAA25 NDC1 RACGAP1 SPATS2 TRAF1 TRAF2 TRAF3
